Organism: Mus musculus
Source: miEAA, GO Annotations indirect mature

microRNAs (3):
mmu-miR-297a-5p, mmu-miR-26a-5p, mmu-miR-17-5p

microRNA set: positive regulation of phosphatidylcholine biosynthetic process (GO:2001247)
